SOX5
Homo sapiens, Harmonizome dataset JASPAR Predicted Transcription Factor Targets

SRY (sex determining region Y)-box 5. This gene encodes a member of the SOX (SRY-related HMG-box) family of transcription factors involved in the regulation of embryonic development and in the determination of the cell fate. The encoded protein may act as a transcriptional regulator after forming a protein complex with other proteins. The encoded protein may play a role in chondrogenesis. A pseudogene of this gene is located on chromosome 8. Multiple transcript variants encoding distinct isoforms have been identified for this gene. [provided by RefSeq, Jul 2008] (NCBI Entrez Gene Database, 6660)

Link: http://www.ncbi.nlm.nih.gov/gene/6660
Set type: transcription factor
Association: target gene-transcription factor associations predicted using known transcription factor binding site motifs
Measurement: association by computational motif search

Genes (555):
ABCA8, ABCC12, ABCD4, ABO, ACADS, ACADSB, ACCS, ACTC1, ACTN1, ADAM10, ADAMTSL2, ADGRB3, ADNP, AGBL4, AKAP12, ALDH3A1, ALDH5A1, ALG2, ALOX15B, ANKRD55, ANO3, ANTKMT, APCDD1, AQP8, ARHGAP17,
ARHGAP24, ARHGAP6, ARHGEF5, ARHGEF7, ARL1, ARMH1, ASCL4, ASF1A, ASIC5, ASNSD1, ATG4B, ATP6V0A2, ATP6V1G2, ATXN1, ATXN7L3B, B3GAT3, B3GNT3, BANF1, BCKDHB, BCL11A, BCO2, BHLHE23, BICDL1, BMPER, BMPR1B,
BOD1L1, BORCS7, BPIFA3, BRIX1, BSX, BTF3, BTK, C1orf210, C4orf17, C9orf72, CA1, CABP1, CAMK1D, CAPSL, CASKIN2, CASP8, CCDC15, CCDC18, CCDC180, CCDC92, CCL28, CCNI, CCR6, CD200, CD226,
CD300LD, CD59, CD74, CD84, CDC42SE2, CDCA5, CDH6, CEBPZ, CELF2, CENPS, CEP112, CEP63, CES5A, CFAP44, CFAP45, CFAP52, CGA, CHIC1, CLEC4M, CLK3, CLSTN3, CLXN, CMAHP, CNIH4, CNTFR,
CNTN1, COG7, CPN2, CRX, CRYGN, CSF1, CSN1S1, CSN3, CST8, CTAG2, CTSF, CTSLP3, CWC22, CYCS, CYP1A1, CYP2C8, CYP2E1, CYRIA, CYSLTR1, DCAF12L1, DCTD, DDRGK1, DEMA1, DHX16, DHX29,
DMKN, DPF3, DUS1L, DUT, ECHDC1, EDEM1, EHD4, EIF2AK1, ELL3, ELP2, ENPP6, EPB41L2, EPYC, ERAL1, EXTL1, FADS1, FAM193A, FAM20B, FAM219B, FAM78A, FAM91A1, FASTKD3, FBXO44, FBXO8, FBXW10,
FCER1A, FGF12, FHL2, FKBP2, FLI1, FOXG1, FOXRED2, FPR2, FRAT2, FUNDC2, FUZ, FXN, GABRD, GBP5, GCA, GDAP1, GDI1, GDI2, GIT2, GJD2, GLCCI1, GLIPR1L2, GMPR, GNB1L, GPAT4,
GPATCH2, GPD2, GPR12, GPR141, GPR39, GSTM2, GTF2E1, GTSF1, GUCA1A, GXYLT1, H2AC1, H3C11, HBG2, HDAC3, HDAC8, HLA-DMB, HNRNPF, HOOK1, HOXA6, HSD3B1, HSP90AA1, HSPA4, HYCC2, IFNA14, IFNAR2,
IFNL2, IFT22, IL12RB1, IL36G, ILKAP, IMPA1, ISLR2, ITGAX, JADE3, JCHAIN, KAT14, KCMF1, KCNMB4, KCP, KDELR2, KDM2A, KDM5D, KIAA0319, KIF18A, KIF3B, KLHL1, KLHL25, KLHL29, KLRD1, KNG1,
KNOP1, KRT15, KRTAP27-1, KRTAP4-4, KRTAP4-8, KRTAP4-9, LAMC1, LAMP5, LARP7, LCE1B, LCE6A, LETM2, LHX6, LIAT1, LIMS1, LIPG, LIPT2, LOXL4, LRGUK, LRRC42, LRRC4C, LRRTM1, LTF, LY6K, LY75,
LYPLA1, LYRM1, LYSMD3, MAGEB18, MAMDC4, MAML2, MAP3K21, MARCHF2, MARK4, MBD3L1, MCTS1, MDH1, MEIS3, MEST, METTL17, MFSD6, MGAT4C, MICU2, MIER1, MIR15A, MIR188, MIR31, MIR877, MMRN2, MNS1,
MOGAT1, MON1B, MORN3, MRGPRX3, MRPL32, MRPL39, MRPS30, MSMO1, MTCL3, MTERF2, MTHFD1, MTX2, MYH2, MYL6, MYLIP, MYLK4, MYOC, MYSM1, NAB1, NAXD, NETO1, NFE2L1, NGFR, NHERF2, NMNAT3,
NNMT, NOD1, NR2F2, NRAS, NSDHL, NSMCE3, NTM, NTSR1, NUAK2, NUF2, ODF2L, OLFM3, OLFM4, OR10A2, OR10Z1, OR12D2, OR1B1, OR2B6, OR2M3, OR2T4, OR4C13, OR4L1, OR6C75, OR6S1, ORC1,
OTC, OXSM, P2RY1, PABPC1, PACRG, PAK3, PALB2, PARD3B, PAWR, PCDHA1, PCDHA3, PCDHGA8, PCYT1A, PDC, PDCL, PDCL2, PDE7A, PDF, PELI1, PFKM, PGGT1B, PGR, PHB2, PHF21A, PHF24,
PIBF1, PIGH, PIP4K2A, PKHD1, PKP4, PLA1A, PLCB2, PLD4, PLEKHG3, PMAIP1, PMVK, POGLUT2, POLM, POM121, POU2F1, PPEF1, PRAM1, PREX2, PRKCH, PRKN, PRLH, PROK2, PRR13, PRR3, PRSS22,
PRSS27, PRSS35, PRSS43P, PSMC2, PSMD7, PTEN, PTK2B, PTP4A3, PTX4, PUS1, PWP2, QSER1, RAB11A, RAB11FIP5, RAB28, RABIF, RAI14, RBM15, RBM33, RBP4, RC3H2, REG1B, REG3A, REV3L, RFESD,
RFXANK, RGS16, RGS18, RGS9, RHEB, RHEBL1, RIMBP3, RIMS1, RIN3, RIPK2, RNASE6, RNF103, RNF8, RORA, RPH3AL, RPL21, RPL22, RPP14, RPRM, RPS27A, RPS6KA4, RRAGD, RSPO3, RTCB, RTL8B,
RTP1, RUNDC3B, S100A1, SCAMP1, SCAND1, SCEL, SCFD1, SCRN1, SDC4, SDHA, SDR16C6P, SEMA3E, SEMA6A, SERAC1, SERINC2, SERPINA6, SERPINB2, SERPING1, SETD3, SGSM1, SH3BGRL, SLC12A9, SLC16A6, SLC25A19, SLC25A21,
SLC25A32, SLC30A3, SLC47A1, SLC6A9, SLTM, SMARCA4, SMARCA5, SMARCE1, SNAPC1, SNORD19, SNRPN, SNUPN, SNX33, SOX2, SPACA7, SPIN4, SPOCK3, SPOUT1, SPRR1B, SPTAN1, SPTLC1, SRP54, ST3GAL6, ST7L, ST8SIA3,
STX3, SULT1C2, SUPT4H1, SYT4, TADA1, TBC1D9B, TBL3, TCEA1, TCF21, TEKT1, TEPSIN, TEX11, TEX15, TFEC, THG1L, THNSL2, TMCC1, TMEM177, TMEM230, TMEM236, TMEM40, TMEM50B, TMEM87A, TMEM94, TMOD1,
TMX4, TNFRSF10B, TNN, TNRC6B, TOGARAM1, TOP2B, TP53BP2, TRAPPC8, TRHDE, TRIM72, TRUB1, TSSK4, TTC4, TTC9, TUBG1, TXLNG, TXNRD1, UBOX5, UBR3, UGT2B7, UNC79, URGCP, USP26, USP49, VAMP7,
VMA22, VPREB3, VPS4B, VXN, WBP1, WDR48, WDR64, WHRN, XYLT2, YIPF2, ZC2HC1A, ZFP42, ZFP57, ZGPAT, ZIK1, ZMPSTE24, ZMYM3, ZNF143, ZNF182, ZNF202, ZNF3, ZNF385B, ZNF445, ZNF454, ZNF700,
ZNF707, ZNF804A, ZP3, ZSCAN21, ZYG11A
